# viable normal volume spheroid vegetative cell

Organism: Schizosaccharomyces pombe
Source: PomBase single-locus phenotype annotations

A cell morphology phenotype observed in the vegetative growth phase of the life cycle in which a cell is viable, is shaped in the form of a spheroid, and has a normal volume.

Genes whose perturbation gives this phenotype (1):
- pab1 (serine/threonine protein phosphatase PP2A regulatory subunit B-55 Pab1): pab1::ura4+ (disruption, Not assayed or wild type, microscopy) PMID:9078365

Identifier: FYPO:0002189
Synonyms: viable normal volume rounded vegetative cell; viable normal volume spheroid cell during vegetative growth
Parent terms: is a normal volume spheroid vegetative cell; is a viable vegetative cell, abnormal cell shape, normal cell size; is a viable spheroid vegetative cell
